Organism: Homo sapiens
Source: Enrichr library Rummagene signatures
Set type: gene sets mined from supplementary tables of open-access papers
Resource: https://rummagene.com/

Labelled down (510):
AATF, ABCC4, ACP1, ACTL6A, ACTN1, ADH1A, ADH1B, ADH1C, ADIPOQ, ADRB2, ADSL, AEN, AHCY, AKR1B1, AKR7A2, AKR7A3, AKR7L, ALDH9A1, ANGPTL2, ANLN, ANP32E, APEX1, APLN, AR, ARSG,
ASCC3, ASF1B, ASPM, ATAD2, ATAD5, ATIC, ATP6V0E1, ATP6V1B1, AURKA, AURKB, B3GNT2, BAX, BCL2L13, BIRC5, BOLA2, BOLA2B, BPIFB1, BRCA1, BRIP1, BRMS1L, BUB1, BUB1B, C1QBP, C1QC, CASP7,
CCDC86, CCNA2, CCNB1, CCNB2, CCNE2, CCNF, CCNG1, CCT5, CDC20, CDC25A, CDC45, CDC6, CDCA3, CDCA4, CDCA5, CDCA7, CDCA8, CDH2, CDK1, CDK2, CDK4, CDKN3, CDT1, CENPA, CENPE,
CENPF, CENPH, CENPK, CENPU, CENPW, CEP55, CERK, CGB1, CGB2, CGB3, CGB5, CGB7, CGB8, CHAC2, CHEK1, CHEK2, CIT, CKS1B, CKS2, CLDN5, CLIC4, CMSS1, CNKSR3, COL2A1, CRABP2,
CRP, CSTA, CTNNAL1, CTPS1, DAG1, DAXX, DBF4, DCTD, DDIAS, DDX60, DEK, DEPDC1, DEPDC1B, DERA, DHFR, DHFR2, DLGAP5, DMRTA1, DNA2, DNMT1, DNTTIP2, DPH2, DTL, DUSP14, E2F2,
E2F7, E2F8, EBNA1BP2, ECI1, EEF1B2, EEF2, EGFR, EIF2S1, EIF3E, EIF4EBP1, ESPL1, EXO1, EXOSC5, EXOSC8, EZH2, FANCI, FASN, FBL, FBXO5, FBXO7, FCGR1A, FCGR1BP, FEN1, FGFR2, FGL2,
FKBP5, FMO1, FN1, FOXM1, FPR1, FST, FZD1, FZD10, FZD2, G3BP1, G6PD, GAPDH, GEMIN5, GEN1, GIMAP7, GINS1, GINS2, GINS3, GLDC, GLI1, GLI2, GLI3, GMNN, GREB1, GRIN2C,
GSTA1, GSTA2, GSTA3, GSTA5, GSTM1, GSTM5, GTF2H2, GTF2H2C, GTF2H2C_2, HADH, HAT1, HCAR2, HCAR3, HEATR1, HECTD2, HELLS, HES3, HES5, HHIP, HJURP, HMBS, HMGA2, HMMR, HNRNPM, HOXA2,
HOXB1, HSD17B10, HSPA2, HSPE1, HSPG2, HTR6, ICMT, IDE, IER2, IFRD2, IGFBP2, IKBIP, IL23A, ILF2, ILK, INHBE, INSM1, IPO5, IRF8, IRX5, ISG20, ISOC1, KCNJ8, KIF11, KIF13A,
KIF14, KIF15, KIF18A, KIF18B, KIF20A, KIF23, KIF2C, KIF4A, KIF4B, KIF9, KLRC4-KLRK1, KLRK1, KNL1, KRT14, KRT81, LAP3, LBR, LCE1B, LCE1C, LCE1E, LEF1, LHB, LIG1, LIPA, LIX1,
LMNB1, LSM5, LYAR, MAD2L1, MANF, MAP2K5, MCM10, MCM2, MCM3, MCM4, MCM6, MCM7, MDK, MELK, MKI67, MLEC, MND1, MOB1A, MPEG1, MRPL14, MRPL3, MSH6, MSX1, MTAP, MTHFD1,
MTHFD2, MYB, MYBL1, MYBL2, MYL12A, MYL12B, MYL4, MYO10, NAA20, NCAPD2, NCAPG, NCAPG2, NCAPH, NCBP2, NCBP2L, NEIL3, NEK2, NENF, NES, NET1, NFATC3, NFKB2, NFKBIB, NHP2, NME1,
NOL11, NOTCH2, NOTCH3, NRG1, NUDT5, NUF2, NUP107, NUP62, NUP85, NUP88, NUSAP1, OIP5, OPN3, ORC1, ORC6, OSTC, PAICS, PAK4, PARP1, PAX3, PAX6, PBK, PCDH8, PCNA, PDCD6IP,
PDPN, PFAS, PFN1, PGA3, PGA4, PGA5, PGM1, PHGDH, PHKA1, PHLDB2, PHOX2B, PIERCE1, PLAGL1, PLEKHA7, PLK1, PLS1, PLSCR1, PMAIP1, PMM2, POLE2, POLE3, POMC, PPP1CC, PPP2R5A, PRC1,
PRKDC, PRR11, PRSS1, PRSS2, PRSS23, PRSS3, PRSS3P2, PSAPL1, PSIP1, PSMG1, PTGFR, PTTG1, PTTG2, PTTG3P, PTX3, PUS1, PUS7, PYGL, RACGAP1, RAD51AP1, RAD51C, RAD54L, RAI14, RAN, RANBP2,
RFC2, RFC3, RFC4, RFC5, RFPL1, RFPL2, RFPL3, RFPL4A, RFPL4AL1, RNASEH2A, RPA2, RPAP3, RPL11, RPL15, RPL17, RPL19, RPL24, RPL26, RPL26L1, RPL28, RPL29, RPL3, RPL32, RPL36A, RPL6,
RPL7A, RPL8, RPLP0, RPLP0P6, RPS18, RPS2, RPS27L, RPS3, RPS5, RPS6, RPS7, RPSA, RPSA2, RRM1, RRM2, RRS1, RSL24D1, RUMY1, RUMY2, RUMY3, RUMY4, RUVBL1, SACK1D, SDC1, SDK2,
SEC11A, SFRP2, SGO2, SHCBP1, SKA1, SLC10A2, SLC11A2, SLC25A13, SLC2A1, SMAD3, SMARCC1, SMC2, SMC4, SMNDC1, SNRPA, SNRPB, SNRPG, SNRPGP15, SNX13, SOX1, SP8, SPAG5, SPC25, SRM, SRSF2,
SRSF7, STIL, SUV39H1, SYPL1, TACC3, TCF19, TERT, TEX10, TFAP2A, TFAP2B, TFDP1, TFDP3, TIGAR, TIMELESS, TIPIN, TK1, TM9SF3, TMEM109, TMEM97, TMX1, TNFAIP8, TNFRSF10A, TNFRSF10B, TNFRSF10C, TNFRSF10D,
TNFRSF1B, TNNI1, TOMM34, TOP2A, TP53, TPBG, TPR, TPX2, TRIAP1, TRIP13, TSKU, TST, TTK, TUBB4B, TXNDC5, TYMS, UBE2C, UBE2T, UHRF1, USP1, USP7, UTP14A, UTP14C, VPS72, VRK1,
WDR3, WDR43, WDR72, WNT5A, XRCC5, YWHAB, ZBTB21, ZEB2, ZNF367, ZWINT

Set: PMC8113295-204 2021 3024 MOESM2 ESM.xlsx-down DEGs H9-Gene ID
Study: PMC8113295
